Regulon: HB34 binding targets (part 3 of 3)
Species: Arabidopsis thaliana
Database: Plant Cistrome DAP-seq (O'Malley et al. 2016)
Family: ZFHD
Product: homeobox protein 34
GEO sample: GSM1925744
Assay: DAP-seq on PCR-amplified, unmethylated leaf genomic DNA
Peaks: 23553
Target rule: peak summit from 1,000 bp upstream to 200 bp downstream of the gene start

Genes with a peak near their start, continued:
AT5G45630, AT5G45650, AT5G45670, AT5G45780, AT5G45790, AT5G45840, AT5G45850, AT5G45880, AT5G45910, AT5G45920, AT5G46010, AT5G46040, AT5G46080, AT5G46090, AT5G46100, AT5G46140, AT5G46150, AT5G46160, AT5G46170, AT5G46190, AT5G46220, AT5G46295, AT5G46310, AT5G46320, AT5G46325,
AT5G46550, AT5G46560, AT5G46600, AT5G46780, AT5G46810, AT5G46900, AT5G46990, AT5G47020, AT5G47030, AT5G47060, AT5G47160, AT5G47290, AT5G47300, AT5G47390, AT5G47430, AT5G47435, AT5G47480, AT5G47490, AT5G47510, AT5G47590, AT5G47620, AT5G47635, AT5G47700, AT5G47710, AT5G47730,
AT5G47740, AT5G47890, AT5G47940, AT5G47980, AT5G48050, AT5G48060, AT5G48140, AT5G48175, AT5G48220, AT5G48270, AT5G48310, AT5G48360, AT5G48385, AT5G48460, AT5G48465, AT5G48470, AT5G48490, AT5G48515, AT5G48560, AT5G48590, AT5G48605, AT5G48630, AT5G48640, AT5G48650, AT5G48655,
AT5G48657, AT5G48660, AT5G48730, AT5G48740, AT5G48790, AT5G48860, AT5G48900, AT5G48960, AT5G49130, AT5G49200, AT5G49210, AT5G49215, AT5G49250, AT5G49260, AT5G49370, AT5G49440, AT5G49470, AT5G49530, AT5G49540, AT5G49600, AT5G49610, AT5G49680, AT5G49710, AT5G49770, AT5G49870,
AT5G49900, AT5G49990, AT5G50020, AT5G50130, AT5G50220, AT5G50230, AT5G50270, AT5G50330, AT5G50350, AT5G50360, AT5G50361, AT5G50370, AT5G50410, AT5G50801, AT5G50830, AT5G50860, AT5G50900, AT5G50970, AT5G51000, AT5G51010, AT5G51030, AT5G51130, AT5G51140, AT5G51250, AT5G51260,
AT5G51310, AT5G51340, AT5G51380, AT5G51490, AT5G51520, AT5G51580, AT5G51610, AT5G51630, AT5G51680, AT5G51730, AT5G51770, AT5G51845, AT5G51880, AT5G52020, AT5G52050, AT5G52070, AT5G52130, AT5G52140, AT5G52150, AT5G52270, AT5G52280, AT5G52580, AT5G52610, AT5G52650, AT5G52680,
AT5G52720, AT5G52750, AT5G52760, AT5G52770, AT5G52840, AT5G52890, AT5G52930, AT5G53010, AT5G53020, AT5G53070, AT5G53090, AT5G53100, AT5G53110, AT5G53140, AT5G53144, AT5G53150, AT5G53205, AT5G53230, AT5G53270, AT5G53320, AT5G53330, AT5G53380, AT5G53410, AT5G53420, AT5G53490,
AT5G53500, AT5G53570, AT5G53588, AT5G53590, AT5G53592, AT5G53610, AT5G53620, AT5G53710, AT5G53720, AT5G53750, AT5G53780, AT5G53790, AT5G53830, AT5G54100, AT5G54130, AT5G54145, AT5G54148, AT5G54150, AT5G54165, AT5G54200, AT5G54215, AT5G54220, AT5G54320, AT5G54360, AT5G54370,
AT5G54375, AT5G54400, AT5G54480, AT5G54520, AT5G54530, AT5G54531, AT5G54540, AT5G54560, AT5G54569, AT5G54620, AT5G54630, AT5G54660, AT5G54870, AT5G55040, AT5G55055, AT5G55056, AT5G55100, AT5G55132, AT5G55180, AT5G55210, AT5G55220, AT5G55290, AT5G55340, AT5G55350, AT5G55410,
AT5G55430, AT5G55507, AT5G55580, AT5G55650, AT5G55660, AT5G55750, AT5G55780, AT5G55855, AT5G55856, AT5G55860, AT5G55893, AT5G55900, AT5G56020, AT5G56040, AT5G56200, AT5G56220, AT5G56240, AT5G56260, AT5G56350, AT5G56390, AT5G56400, AT5G56520, AT5G56530, AT5G56850, AT5G56865,
AT5G57000, AT5G57035, AT5G57060, AT5G57070, AT5G57120, AT5G57123, AT5G57230, AT5G57345, AT5G57391, AT5G57400, AT5G57410, AT5G57510, AT5G57610, AT5G57625, AT5G57670, AT5G57730, AT5G57770, AT5G57820, AT5G57830, AT5G57885, AT5G57887, AT5G57960, AT5G57970, AT5G58390, AT5G58510,
AT5G58520, AT5G58530, AT5G58540, AT5G58830, AT5G58900, AT5G58920, AT5G59000, AT5G59020, AT5G59050, AT5G59055, AT5G59100, AT5G59110, AT5G59230, AT5G59350, AT5G59360, AT5G59410, AT5G59450, AT5G59530, AT5G59662, AT5G59670, AT5G59732, AT5G59760, AT5G59770, AT5G59790, AT5G59845,
AT5G59930, AT5G59945, AT5G60060, AT5G60090, AT5G60142, AT5G60250, AT5G60260, AT5G60310, AT5G60335, AT5G60370, AT5G60380, AT5G60390, AT5G60460, AT5G60580, AT5G60615, AT5G60650, AT5G60680, AT5G60700, AT5G60720, AT5G60730, AT5G60750, AT5G60760, AT5G60805, AT5G60945, AT5G60964,
AT5G61190, AT5G61240, AT5G61260, AT5G61280, AT5G61290, AT5G61330, AT5G61345, AT5G61370, AT5G61390, AT5G61400, AT5G61412, AT5G61450, AT5G61540, AT5G61660, AT5G61670, AT5G61680, AT5G61710, AT5G61865, AT5G61880, AT5G61970, AT5G61990, AT5G61997, AT5G62030, AT5G62110, AT5G62240,
AT5G62260, AT5G62280, AT5G62290, AT5G62350, AT5G62360, AT5G62370, AT5G62510, AT5G62576, AT5G62620, AT5G62650, AT5G62720, AT5G62760, AT5G62770, AT5G62780, AT5G62890, AT5G62930, AT5G63040, AT5G63087, AT5G63145, AT5G63150, AT5G63180, AT5G63220, AT5G63230, AT5G63250, AT5G63260,
AT5G63270, AT5G63280, AT5G63350, AT5G63620, AT5G63630, AT5G63640, AT5G63710, AT5G63740, AT5G63905, AT5G63940, AT5G63990, AT5G64030, AT5G64110, AT5G64130, AT5G64250, AT5G64341, AT5G64342, AT5G64343, AT5G64420, AT5G64430, AT5G64460, AT5G64480, AT5G64572, AT5G64730, AT5G64816,
AT5G64850, AT5G64910, AT5G65040, AT5G65100, AT5G65170, AT5G65180, AT5G65290, AT5G65320, AT5G65340, AT5G65360, AT5G65370, AT5G65440, AT5G65470, AT5G65480, AT5G65533, AT5G65535, AT5G65540, AT5G65580, AT5G65590, AT5G65609, AT5G65650, AT5G65660, AT5G65820, AT5G65880, AT5G65900,
AT5G65990, AT5G66050, AT5G66150, AT5G66370, AT5G66390, AT5G66440, AT5G66650, AT5G66658, AT5G66670, AT5G66710, AT5G66780, AT5G66790, AT5G66910, AT5G66940, AT5G67050, AT5G67170, AT5G67220, AT5G67245, AT5G67340, AT5G67390, AT5G67455, AT5G67460, AT5G67540, AT5G67610, AT5G67620,
AT5G67640, AT5MAT, ATA20, ATA27, ATAF2, ATATH8, ATB' BETA, ATBETAFRUCT4, ATC2, ATCAD4, ATCHX7, ATCRT1, ATCS, ATCSA-1, ATCSLB05, ATDOF4.2, ATE2F2, ATERDJ2A, ATERDJ3B, ATG18G, ATG18H, ATG2, ATG6, ATG8E, ATG8F,
ATG8G, ATGA2OX3, ATGLR1.2, ATH1, ATH13, ATH9, ATHB-15, AtHB23, ATHB54, ATHXK4, AtIPCS2, ATK1, ATK3, ATL15, ATL4, ATL6, ATL9, ATM, ATM2, ATMDAR2, ATMS1, ATN1, ATNTT2, ATOZI1, ATPI4K ALPHA,
ATPK7, ATPMEPCRC, AtPOT1b, ATPXG2, ATR2, ATRER1A, ATS2, AtS40-3, ATSAC1, ATSERAT3;1, ATSIK, ATSK12, ATSPO11-1, ATSTE14B, ATSYP24, ATSYTF, ATTPPA, ATTPS6, ATX1, ATXR2, ATXR5, AUD1, AUF2, AUG1, AUG3,
AUG6, AUL1, AUR1, AVA-P2, AVP1, AXL, AXR3, AXS1, AZG1, AZI1, B ALPHA, B120, B160, B70, BAC2, BAG5, BAM1, BAM2, BAM4, BAM7, BAS1, BAT5, BBD1, BBX14, BBX19,
BBX21, BBX27, BBX28, BBX29, BCA4, BCAT3, BCAT4, BCAT7, BCB, BCE2, BEN1, BETA-OHASE 1, BETA-OHASE 2, BETA-TIP, BETA-VPE, BETAG4, BFN1, BG1, BG3, BG5, BGAL1, BGAL12, BGAL3, BGAL4, BGAL5,
BGAL7, BGAL8, BGL2, BGLU1, BGLU18, BGLU21, BGLU22, BGLU28, BGLU3, BGLU31, BGLU32, BGLU36, BGLU4, BGLU43, BGLU45, BGLU46, BGLU7, bHLH093, BHLH100, BHLH101, bHLH34, bHLH38, bHLH39, BIGYIN, BIO1,
BIP1, BIP3, BIR1, BLH1, BLH2, BLH3, BLH6, BLH8, BME3, BMY2, BNQ2, BNQ3, BON1, BON2, BON3, BOP2, BOU, BPC3, BPM2, BPM4, BPM6, BPS1, BPS3, BRCC36A, BRD4,
BRH1, BRI1, BRK1, BRL1, BRL2, BRL3, BRS1, BRU6, BSK1, BSK2, BSK3, BSK5, BSK9, BSL1, BST1, BSU1, BT3, BTR1L, BTS, BUB3.1, BUB3.2, BXL1, BXL2, BZIP17, bZIP23,
BZIP25, BZIP27, bZIP4, bZIP42, bZIP58, bZIP6, BZIP60, bZIP7, bZIP70, bZIP75, BZO2H3, BZS1, c-NAD-MDH2, CA2, CAB2, CAB3, CAD6, CALS1, CALS5, CAM3, CAM4, CAM5, Cand2, Cand3, Cand7,
CASP1, CASP5, CAT1, CAT2, CAT3, CAT6, CAT7, CAX1, CAX11, CBL1, CBL3, CBL7, CBL8, CBL9, CBP60G, CCB3, CCB4, CCC1, CCD8, CCP2, CCR1, CCR3, CCS, CCS52A2, CCT1,
CDA1, CDC2, CDC20.2, cdc2cAt, CDC48, CDEF1, CDF2, CDG1, CDKB1;2, CDPK19, CDPK9, CDS5, CDSP32, CDT1A, CEL5, CEN2, CEP1, CEP2, CER4, CERK1, CES, CESA1, CESA10, CESA2, CESA6,
CESA9, CEV1, CH1, CHIL, CHR40, CHX15, CHX18, CHX2, CHX20, CHX21, CHX26, CHX27, CHX6A, CIA2, cICDH, CID11, CID12, CID3, CID4, CID5, CID6, CID7, CID9, CIL, CIP1,
CIP4.1, CIP7, CIPK1, CIPK12, CIPK20, CIPK22, CIPK23, CIPK25, CIPK4, CIPK5, CIPK8, CK1, CKB1, CKI1, ckl12, CKL13, CKL6, ckl8, CKS1, CKX2, CKX3, CKX4, CLA1, CLE11, CLE12,
CLE14, CLE17, CLE18, CLE21, CLE22, CLE4, CLE40, CLE6, CLE8, CLL1, CLPB2, CLPP4, CLPP6, CLPR4, CLPS3, CLS, CLT3, CLV1, CLV2, CM3, CML38, CML42, CMT2, CNBT1, CNGC1,
CNGC12, CNGC15, CNGC16, CNGC17, CNGC18, CNGC4, CNGC8, CNI1, CNX1, CNX2, COBL1, COBL10, COBL2, COBL5, COBL6, COBL7, COL1, COPT1, COPT2, COPT4, COPT6, COQ3, COR15B, COR27, CORI3,
COW1, CP1, CPA, CPC, CPD, CPFTSY, cpHsc70-2, CPI1, CPK1, CPK15, CPK17, CPK22, CPK23, CPK25, CPK29, CPK30, CPK4, CPK5, CPK6, CPK9, CPL3, CPN20, CPN60A, CPR1, CPR5,
cPT5, cPT8, cPT9, CR88, CRC, CRCK2, CRF10, CRF12, CRF5, CRF6, CRF7, CRK, CRK13, CRK25, CRK37, CRK39, CRLK1, CRLK2, CRP4, CRR28, CRR4, CRU2, CS26, CSD3, CSDP1,
CSI1, CSLA02, CSLA03, CSLA11, CSLA14, CSLB01, CSLB02, CSLB06, CSLC04, CSLC12, CSLC6, CSLD4, CSLD6, CSLG3, CSN5A, CSN5B, CSTF77, CSY3, CSY5, CTR1, CuAO1, CUL2, CVL1, CVP2, CW14,
cwINV4, cwINV6, CXE12, CXE16, CXE18, CXIP4, CYB-1, CYC3B, CYCA1;1, CYCA2;3, CYCA3;3, CYCA3;4, CYCB1;3, CYCB2;1, CYCB2;2, CYCD1;1, CYCD2;1, CYCD3;2, CYCD3;3, CYCD5;1, CYCD6;1, CYCD7;1, CYCP3;2, CYCP4;1, CYCP4;2,
CYCP4;3, CYN, CYP702A1, CYP702A2, CYP703A2, CYP705A12, CYP705A19, CYP705A24, CYP705A32, CYP706A1, CYP706A3, CYP706A7, CYP707A2, CYP707A3, CYP708A1, CYP710A1, CYP710A3, CYP710A4, CYP712A1, CYP712A2, CYP714A1, CYP714A2, CYP715A1, CYP716A2, CYP718,
CYP71A12, CYP71A13, CYP71A15, CYP71A18, CYP71A20, CYP71A23, CYP71A25, CYP71B14, CYP71B16, CYP71B19, CYP71B2, CYP71B20, CYP71B21, CYP71B25, CYP71B29, CYP71B30P, CYP71B31, CYP71B32, CYP71B37, CYP71B9, CYP724A1, CYP72A10, CYP72A14, CYP72A9, CYP72C1,
CYP735A1, CYP76C1, CYP76C3, CYP76C6, CYP77A4, CYP77B1, CYP78A5, CYP78A6, CYP78A8, CYP78A9, CYP79A2, CYP79A3P, CYP79B2, CYP79B3, CYP79C1, CYP79C2, CYP79F2, CYP81D3, CYP81F3, CYP81F4, CYP81K2, CYP82C3, CYP82C4, CYP82G1, CYP84A4,
CYP86A2, CYP86A4, CYP86C1, CYP89A2, CYP89A3, CYP90D1, CYP94B1, CYP94D1, CYP94D2, CYP96A10, CYP96A15, CYP96A4, CYP96A5, CYP97A3, CYP98A9, CYS2, CYSC1, CYSD2, D27, DA1, DABB1, DAD2, DAF1, DAG1, DAR4,
DAW1, DAYSLEEPER, DCI1, DCP1, DCP5-L, DD18, ddf2, DDI1, DEAR3, DECOY, DEG1, DEG12, DEG14, DEG2, DEG4, DEG6, DEG7, DEG9, DEK1, DEL2, DEL3, DER1, DES1, DFC, DFL1,
DGK2, DGK3, DGK5, DGK6, DGK7, DGL1, DGR1, DGR2, DHAR2, DHDPS2, DIM1A, DIN11, DIR1, DIR6, DIS1, DiT2.2, DJ1A, DJ1C, DJ1F, DL1B, DLAH, DME, DML1, DML2, DML3,
DMP7, DMR6, DND1, DNF, dNK, DOF2, DOF2.4, DOF4.3, DOF4.4, DOF4.5, DOF4.7, DOG1, DOT1, DOT3, DOT5, DPB, DPB2, DPMS2, DRB2, DRB5, DREB1A, DREB2A, DREB2B, DRM2, DRM3,
DRNL, DRP3A, DRP4C, DRT100, DTA2, DTX35, DUF9, DVL21, DWA2, DWF4, DXPS1, E1 ALPHA, E12A11, EARLI1, EB1B, EBS, EBS5, EC1.1, EC1.2, EC1.3, EC1.4, EC1.5, ECA2, ECA3, ECHIA,
ECP63, ECR1, ECT1, ECT8, ECT9, EDA11, EDA16, EDA18, EDA24, EDA35, EDA40, EDA5, EDE1, EDF3, EDL2, EDR1, EDR2, EER5, EFE, EFS, EHD2, EIF2 ALPHA, EIF2 BETA, EIF3A, EIF4G,
eIF6A, eIFiso4G2, EIL3, EIN2, EIR1, ELF4-L2, ELIP1, ELM1, ELP, ELP1, ELP6, EMB1025, EMB1030, EMB1075, emb1129, emb1138, emb1211, EMB1241, emb1273, emb1345, EMB140, emb1441, EMB1467, emb1507, EMB1674,
EMB1687, emb1688, EMB1873, EMB1895, EMB1968, EMB2001, emb2170, emb2184, emb2394, EMB25, emb2734, emb2735, emb2738, emb2739, EMB2745, emb2746, EMB2763, EMB2765, EMB2813, EMB2816, EMB3011, EMB3113, EMB3114, EMB3127, EMB3129,
EMB3141, EMB506, EMB976, EME1B, EML1, EML2, EMP1, EMS1, ENODL1, ENODL12, ENODL19, ENODL20, ENODL9, ENP, ENT6, EOL1, EOL2, EPC1, EPF1, EPR1, EPS1, ERD14, ERD2, ERD2B, ERD4,
ERD5, ERD7, ERF1, ERF10, ERF11, ERF13, ERF14, ERF2, ERF4, ERF71, ERF73, ERF8, ERF9, ERL1, ERS2, ESC, ESK1, ESL1, ESP, ESR1, ET2, ETFQO, ETO1, ETR1, ETR2,
ETT, EXL4, EXLA1, EXLA3, EXLB1, EXO, EXO70A1, EXO70C1, EXO70D1, EXO70D2, EXO70E1, EXO70E2, EXO70G1, EXO70H1, EXO70H3, EXO70H5, EXO70H7, EXPA11, EXPA16, EXPA2, EXPA21, EXPA23, EXPA7, EXPA9, EXPB1,
EXPB2, EXPB6, EXT-like, EXT13, EXT3, F3H, FAB1A, FACT, FAD2, FAF2, FAH1, FAO3, FAR1, FAR7, FaTA, FBA8, FBH1, FBH2, FBL17, FBS1, FBS4, FdC1, FDM3, FER, FER4,
Fes1B, Fes1C, FEZ, FH4, Fh5, FH6, FH8, FHY3, FIB2, FIB4, FIE, FIM5, FIP37, FIS1B, FIS2, FKBP12, FKBP15-2, FKD1, FKGP, FLA10, FLA13, FLA5, FLA7, FLA9, FLC,
FLN2, FMA, FMO, FMO GS-OX1, FMO GS-OX2, FMO GS-OX4, FOP1, FPA, FQR1, FRA8, FRB1, FRI, FRO1, FRO2, FRO5, FSD1, FSD2, FT, FTM1, FTRA2, ftsh7, FUS3, FUS9, FUT10, FUT11,
FUT12, FUT3, FUT4, FUT8, FUT9, FYD, FZR2, G18E, G18F, G2484-1, G6PD1, G6PD5, G6PD6, GA20OX1, GA20OX3, GA20OX4, GA2OX7, GA2OX8, GA3, GA3OX1, GA3OX2, GA3OX3, GA3OX4, GAD3, GAE1,
GAE3, GAE5, GAE6, GALK, GALS3, GAPC2, GASA2, GASA3, GASA5, GATA11, GATA14, GATA19, GATA27, GATB, GATL10, GATL3, GATL5, GATL6, GATL7, GAUT1, GAUT11, GAUT13, GAUT14, GAUT15, GAUT6,
GB2, GBF2, GBF6, GBSS1, GCR1, GDAP1, GDH1, GDPD2, GDU2, GDU3, GEX3, GFAT, GGH3, GGP1, GGPS2, GGPS6, GGT2, GGT4, GH3.17, GH9B1, GH9B10, GH9B12, GH9B13, GH9B17, GH9B18,
GH9B5, GH9C2, GHS1, GI, GID1A, GID1C, GIF2, GIF3, GILP, GILT, GL2, GLA1, GLCAK, GLDP1, GLE1, GLIP3, GLIP5, GLN1;5, GLP4, GLP5, GLP8, GLR1.4, GLR2, GLR2.5, GLR2.6,
GLR2.9, GLR3.4, GLR5, GLT1, GLTP1, GLTP2, GLU1, GLUR2, GLX2-4, GLX2-5, GLYR1, GME, GN, GNL2, GolS2, GolS4, GolS7, GONST1, GONST3, GONST4, GOS12, GPAT1, GPAT2, GPAT3, GPAT4,
GPAT6, GPAT8, GPAT9, GPDHC1, GPP1, GPT, GPT1, GPT2, GR1, GRF1, GRF2, GRF3, GRF4, GRF8, GRH1, GRI, GRL, GRP-3, GRP17, GRP4, GRP5, GRP9, GRX480, GRXS17, GS2,
GSH1, GSL03, GSL04, GSL1, GSL12, GSL8, GSR 1, GSTF10, GSTF12, GSTF14, GSTF4, GSTU18, GSTU19, GSTU20, GSTU26, GSTU3, GSTU5, GT2, GT72B1, GTA2, GTE3, GTE7, GTG1, GTR1, GTR2,
GulLO2, GUS1, GUS2, GUT2, GYRB3, HA1, HA11, HA2, HA3, HA4, HA9, HAG1, HAI1, HAI2, HAI3, HAM2, Haspin, HAT1, HAT22, HB-1, HB-12, HB-2, HB-3, HB-7, HB17,
HB18, HB21, HB22, HB24, HB25, HB26, HB28, HB32, HB33, HB4, HB5, HB52, HB6, HCAR, HCEF1, HCF101, HCF153, HCF164, HCS1, HD2B, HDA7, HDG11, HDG2, HDG3, HDG8,
HDT4, HEC1, HEMD, HEMG2, HERK1, HESO1, HFR1, HGL1, HINT3, HIPP21, HIPP22, HIPP25, HIT3, HK3, HK5, HMA3, HMA4, HMA5, HMG1, HMGB2, HMGB3, HMGB6, HMGS, HO2, HOL2,
HON5, Hop2, Hop3, HOS10, HP6, HPR3, HPT1, HR1, HR2, HR4, HRS1, HSD2, HSD5, HSD6, HSFA1D, HSFA8, HSFB3, HSFC1, HSL1, HSP101, HSP21, Hsp89.1, HTA10, HTA12, HTA13,
HTA6, HTA7, HTB11, HTB9, HUB2, HVA22C, HVA22D, HVA22E, HVA22F, HVA22G, HVA22H, HVA22J, HWS, HXK1, HXK2, HXK3, HYD1, HYL1, IAA10, IAA11, IAA12, IAA15, IAA16, IAA2, IAA20,
IAA30, IAA31, IAA33, IAA7, IAA9, IAMT1, IBH1, IBM1, IBR3, IBR5, ICDH, ICE1, ICK3, ICK6, ICME-LIKE2, IDD1, IDD11, IDD12, IDH-IV, IDH1, IDL1, IDL2, IDL3, IDL4, IDL5,
IGMT1, IGMT5, IGPD, IIL1, IKU2, ILA, ILL5, ILL6, ILR1, ILR3, IM, IMPA-1, IMPA-5, IMS2, IND, ING1, INH3, INP1, INT1, INT2, INT4, INVH, IOS1, IPK2a, IPP1,
IPT1, IPT5, IPT7, IPT9, IQD1, IQD13, IQD16, IQD19, iqd2, IQD28, IQD29, iqd32, iqd9, IRE1-1, IRE1A, IRT1, IRT2, IRX1, IRX14, IRX14-L, IRX15, IRX9-L, ISU1, IWS2, J11,
JAL22, JAL33, JAZ10, JAZ3, JAZ5, JAZ6, JAZ8, JKD, JMJ14, KAN, KAPP, KCO1, KCO2, KCR2, KCS10, KCS17, KCS2, KCS20, KCS5, KCS6, KEA2, KEA4, KICP-02, KING1, KLCR2,
KMS1, KNAT2, KNAT3, KNATM, KOB1, KOM, KP1, KRP2, KRP6, KT1, KT2/3, KU70, KUP10, KUP6, KUP9, La1, LAC12, LAC2, LAC3, LAC5, LAC8, LACS2, LACS4, LACS9, LAF1,
LAG1, LAG13, LARP1a, LARP1b, LARP1c, LAS, LAS1, LAX2, LAX3, LAZ5, LBD1, LBD10, LBD14, LBD21, LBD23, LBD25, LBD27, LBD32, LBD37, LBD41, LCBK1, LCD, LCR, LCR11, LCR12,
LCR13, LCR17, LCR19, LCR20, LCR22, LCR26, LCR28, LCR29, LCR32, LCR34, LCR35, LCR36, LCR38, LCR40, LCR41, LCR42, LCR45, LCR47, LCR50, LCR53, LCR55, LCR60, LCR63, LCR67, LCR69,
LCR7, LCR72, LCR73, LCR75, LCR8, LCR81, LCR82, LCR85, LCR86, LCV1, LD, LDL3, LEA18, LEA3, LEC1, LEC2, LEP, LETM2, LEW1, LGT8, LHB1B1, LHB1B2, LHCB3, LHCB4.1, LHT1,
LHY, LIG1, LIG6, LigB, LIN2, LINC1, LINC2, LNG1, LOG9, LOH2, LON2, LON3, LON4, LOS1, LOS2, LOS4, LOX2, LOX3, LP1, LPA1, LPP2, LPP4, LPPepsilon1, LPPepsilon2, LPR1,
LpxD1, LQY1, LRL1, LRL2, LRP1, LRR XI-23, LRX2, LSD1, LSF1, LSH2, LSH4, LSH5, LSH7, LSH9, LSM3A, LSMT-L, LSP1, LSU1, LSU2, LSU3, LTA2, LTP12, LTP4, LTP6, LUH,
LUL1, LUL4, LUP1, LUP5, LURE1.5, LYC, LYK3, LYM2, LysoPL2, M10, M17, MAC3B, MAD1, MAD2, MAF1, MAF3, MAG2, MAKR1, MAKR4, MAM1, maMYB, MAN1, MAN7, MAP18, MAP1B,
MAP1C, MAP2A, MAP3KA, MAP65-5, MAP65-9, MAP70-1, MAP70-2, MAP70-4, MAP70-5, MAPKKK16, MAPKKK19, MAPKKK20, MAPKKK21, MAPKKK5, MAPKKK6, MAPKKK7, MBD13, MBD6, MBD7, MC3, MC5, MC7, MC9, MCA1, MCA2,
MCT2, MDAR1, MDAR4, MDHAR, MDO1, MDP40, MEB2, MED32, MEE12, MEE13, MEE15, MEE20, MEE23, MEE27, MEE47, MEE56, MEE59, MEE62, MEF19, MEF22, MEK1, MES10, MES14, MES16, MES17,
MES18, MES5, MES8, MFP2, MGT9, MHX, MIA40, MIOX1, MIOX4, MIPS3, MIR156d, MIR156e, MIR159b, MIR159c, MIR163, MIR166a, MIR166d, MIR167a, MIR167d, MIR168a, MIR169g, MIR169k, MIR169l, MIR172b, MIR172e,
MIR393b, MIR395c, MIR395d, MIR396a, MIR397b, MIR399a, MIR399d, MIR399f, MIR403, MIR406, MIR407, MIR414, MIR416, MIR417, MIR775, MIR822, MIR823, MIR824, MIR829, MIR830, MIR834, MIR835, MIR839, MIR842, MIR845a,
MIR845b, MIR846, MIR847, MIR857, MIR866, MIR869, MIS12, MK, MKK2, MKK5, MKK7, MKK9, MKP1, MKS1, ML1, ML2, ML3, ML4, MLO1, MLO11, MLO14, MLO3, MLO7, MLP165, MLP168,
MLP329, MLP34, MLP423, MLS, mMDH2, MMH-1, MMP, MMT, MMZ1, MNP, MORF3, MOS6, MOT1, MPK16, MPK17, MPK18, MPK19, MPK2, MPK20, MPK3, MPK9, MPPalpha, MPPBETA, MRB1, MRH6,
MRPL11, MS1, MS2, MSBP1, MSI3, MSL10, MSL6, MSP2, MSR1, MSR2, MSRB3, MSS3, MTACP-1, mtACP3, MTHFR2, MTK, mtLPD1, mtLPD2, MTM1, MTM2, MTN1, MTO3, MTPB1, MUB1, MUB4,
MUB5, MUB6, MUM4, MUR1, MUR4, MYB0, MYB1, MYB104, MYB105, MYB106, MYB108, MYB11, MYB112, MYB113, MYB115, MYB117, MYB121, MYB122, MYB15, MYB19, MYB2, MYB21, MYB22, MYB24, MYB25,
MYB27, MYB3, MYB30, MYB305, MYB33, MYB34, MYB36, MYB39, MYB4, MYB40, MYB42, MYB47, MYB5, MYB56, MYB57, MYB58, MYB59, MYB60, MYB64, MYB65, MYB67, MYB68, MYB69, MYB70, MYB72,
MYB73, MYB74, MYB76, MYB81, MYB84, MYB85, MYB86, MYB87, MYB89, MYB9, MYB94, MYB98, MYB99, MYBR1, MYC2, MYC3, MYC4, NAC001, NAC006, NAC011, NAC012, NAC038, NAC041, NAC042, NAC045,
NAC050, NAC064, NAC069, NAC070, NAC073, NAC080, NAC082, NAC083, NAC090, NAC096, NAC1, NAC100, NAC2, NAC6, NADK2, NADP-ME2, NADP-ME3, NAGK, NAI1, NAI2, NAM, NANA, NAP, NAP12, NAP1;1,
NAPRT1, NAPRT2, NAS1, NAS3, NAT12, NCED2, NDA2, NDF5, NdhS, NDL1, NDR1, NDT1, NEK1, NEK2, NEK5, NEK6, NET1A, NET1C, NET3A, NET4A, NF-YA3, NF-YA4, NF-YA7, NF-YA8, NF-YA9,
NF-YB1, NF-YB10, NF-YB2, NF-YB4, NFU2, NFU3, NFXL2, NG1, NGA1, NGA3, NHD1, NHD2, NHL2, NHL3, NHL8, NHO1, NHX1, NHX3, NHX5, NiaP, NIC1, NIG, NIK2, NIP1, NIP2,
NIP3;1, NIP4;2, NIP5;1, NIR1, NIT1, NLP7, NMD3, NMNAT, NOI, nPAP, NPC1, NPC3, NPG1, NPGR2, NPH4, NPY2, NPY3, NQR, NRAMP5, NRP2, NRPA1, NRPB2, NRPB4, NRPD1A, NRPD2A,
NRPE3B, NRPE7, NRS/ER, NRT1.8, NRT2.2, NRT2.3, NRT2.4, NRT2.6, NS1, NS2, NSH3, NSL1, NSP3, NST1, NTF2A, NTF2B, NTL8, NTMC2T2.1, NTMC2T6.1, NTRA, NTT, NUA, NUC, NUDT11, NUDT17,
NUDT18, NUDT20, NUDT21, NUDT5, NUDT6, NUDT8, NUDX1, NUDX13, NUDX25, NUDX27, NUP155, OASA1, OBE2, OBP1, OBP2, OCT2, OCT4, OCT5, OCT6, OEP16-3, OEP37, OEP80, OFP1, OFP11, OFP14,
OFP18, OFP7, OLEO4, OLI2, OMR1, OMT1, OMTF3, OPS, OPT8, ORC3, ORP1B, ORP1C, ORP1D, ORP2A, ORP3C, ORP4A, ORP4B, OS9, OSB3, OSM34, OST1, OTP81, OTP82, OXP1, OZF2,
P1R3, P4H5, P5CS2, PA200, PAB1, PAB3, PAB5, PAB6, PAD3, PAD4, PAG1, PAH2, PAL2, PAL3, PAL4, PAN, PANK2, PAO2, PAO4, PAO5, PAP13, PAP18, PAP19, PAP2, PAP23,
PAP26, PAP29, PAP6, PAP9, PAPP2C, PAPS3, PAR1, PAR2, PARP1, PAS1, PAT1, PATL2, PBB1, PBB2, PBP1, PC-MYB1, PCAP1, PCFS4, PCK2, PCN, PDC3, PDE135, PDE329, PDF1.2c, PDF1.4,
PDF1A, PDF2, PDF2.1, PDH-E1 ALPHA, PDH-E1 BETA, PDIL1-1, PDIL1-3, PDIL1-4, PDIL1-5, PDIL1-6, PDLP1, PDLP2, PDLP7, PE11, PEI1, PEL3, PELPK2, PEN1, PEN2, PEN3, PEP7, PEPR1, PEPR2, PER64, PERK4,
PERK8, PERK9, PES1, PETE1, PEX1, PEX11C, PEX19-1, PEX6, PFA-DSP4, PFD5, PFK2, PFK6, PG2, PGA4, PGAZAT, PGGT-I, PGL34, PGL4, PGL5, PGM, PGM3, PGN, PGR7, PGSIP5, PGSIP7,
PHB3, PHL1, PHOS34, Phox1, PHR2, PHS1, PHT1;5, PHT3;2, PHT4;3, PHT4;6, PHV, PHYC, PI, PI4K GAMMA 7, PID, PIF3, PIL6, PIMT2, PIN3, PIN6, PIP1;4, PIP1;5, PIP1A, PIP1B, PIP1C,
PIP2;4, PIP2B, PIP3, PIP5K1, PIP5K2, PIP5K4, PIP5K9, PIPK10, PIRL1, PIRL4, PIRL5, PIRL6, PIRL8, PIRL9, PK3, PKL, PKP-ALPHA, PKS1, PKT3, PKT4, PLA2-DELTA, PLAT1, PLDALPHA1, PLDEPSILON, PLDGAMMA1,
PLDGAMMA3, PLE, PLIM2c, PLL1, PLL3, PLP3a, PLP5, PLP6, PLPB, PLS, Plsp2A, PLT1, PLT2, PME1, PME3, PME44, PMEAMT, PMEI1, PMSR3, PMT5, PNG1, PNM1, PnsB2, PnsB3, PnsB5,
POK1, POLA3, POLD4, POLGAMMA2, PP2-A13, PP2-A15, PP2-A2, PP2-A8, PP2-B14, PP2-B2, PP2-B5, PP2A, PP2A-1, PP2A-2, PP2A-4, PP2C74, PP2CA, PP2CG1, PP5.2, PPa4, PPa5, PPC3, PPC4, PPCK2, PPD5,
PPD6, PPDK, PPI2, PPOX, PPR596, PR5K, PRA1.B2, PRA1.B4, PRA1.B5, PRA1.G2, PRA1.H, PRA7, PRA8, PRAF1, PRB1, PREP2, PRF1, PRF5, PRK4, PRL1, PRMT4A, PROPEP1, PROPEP2, PROPEP3, PROPEP4,
PROPEP6, PROT2, PRR1, PRR3, Prx37, PS1, PSAE-1, PSAG, PSAK, PSB28, PSBR, PSBY, PSD, PSK1, PSK3, PSK6, PSKR1, PSKR2, PSRP6, PSS1, PSY, PSY1R, PTAC5, PTB1, PTB2,
PTB3, PTP1, PTR1, PTR3, PTR5, PUB12, PUB13, PUB15, PUB19, PUB25, PUB29, PUB43, PUB45, PUM10, PUM13, PUM14, PUM15, PUM18, PUM4, PUM6, PUM9, PUMP1, PUP11, PUP17, PUP3,
PUP4, PUP5, PUX4, PVA12, PXN, PYD1, PYD4, PYL1, PYL5, QKY, QRT1, QRT2, QRT3, QS, QUA1, QUL1, QUL2, QWRF2, QWRF4, QWRF8, RAB8C, RABA2b, RABA5b, RABA5d, RABA5E,
RABB1a, RABG1, RABG3d, RABG3E, RABH1c, RABH1d, RABH1e, RAD23B, RALFL10, RALFL13, RALFL14, RALFL20, RALFL21, RALFL22, RALFL24, RALFL26, RALFL31, RALFL32, RALFL34, RALFL6, RALFL7, RAN1, RANGAP2, RAP2.10, RAP2.2,
RAP2.4, RAP2.7, RAPTOR1, RAV2, RBCS2B, RBE, RBK2, RBL, RBL1, RBL2, RBL4, RBOH F, RBOHA, RBOHB, RBP31, RBP45A, RBP47C, RBX1, RCAR1, RCF3, RCI2B, RCI3, RCY1, RD2, RD21B,
RDUF1, RECA2, RECQL2, REME1, REN1, RER1B, RFI2, RFO1, RGE1, RGF7, RGL1, RGLG1, RGLG4, RGP1, RGP2, RGTB2, RGXT1, RGXT3, RH20, RHA1, RHA1A, RHA2A, RHA3B, RHB1A, RHC2A,
RHD1, RHD4, RHD6, RHM1, RHS13, RHS14, RHS17, RHS18, RHS19, RIC1, RIC10, RIC6, RIE1, RIK, RIN13, RIN4, RING, RIP3, RK3, RKD1, RKD2, RKD3, RKD4, RKL1, RKP,
RL3, RL5, RL6, RLK, RLK4, RLK902, RLP2, RLP27, RLP31, RLP42, RLP44, RLP51, RLP55, RMA1, RMA3, RMR1, RNS1, ROC2, ROC5, ROC7, ROP1, ROP2, ROPGAP3, ROPGEF1, ROPGEF10,
ROPGEF11, ROPGEF13, ROPGEF3, ROPGEF4, ROPGEF5, ROPGEF6, ROPGEF7, ROS4, ROT3, RP1, RPA, RPA1A, RPA70C, RPA70D, RPF1, RPL12-A, RPL18, RPL21C, RPL34, RPN13, RPN5B, RPN8A, RPP27, RPS15AD, RPS5A,
RPS9, RPSAb, RPT2, RPT2b, RPT6A, RR1, RR10, RR12, RR18, RR23, RR24, RR3, RRA3, RRC1, RRP41, RRP41L, RRTF1, RS2Z32, RS40, RSH2, RSH3, RSL1, RSL2, RSR4, RST1,
RTFL1, RTFL10, RTFL12, RTFL14, RTFL15, RTFL2, RTFL20, RTFL3, RTFL4, RTFL6, RTFL8, RTL1, RTNLB13, RTNLB3, RUG3, RUP2, RVE2, RWA1, RWA2, RWA4, RWP1, RXF12, SAB, SAC51, SAD1,
SAG12, SAG20, SAL2, SAMC2, SAMTL, SAP, SAP10, SAP130b, SAP7, SAR2, SAR3, SARK, SAT32, SAY1, SBH1, SBP1, SBP3, SBT4.12, SBT4.13, SBT5.4, SC3, SCAMP3, SCAMP4, SCL13, SCL14,
SCL8, SCN1, SCO1, SCO3, SCP2, scpl10, SCPL11, SCPL12, scpl21, scpl22, SCPL27, scpl31, SCPL32, scpl36, SCPL43, scpl5, SCRL10, SCRL12, SCRL14, SCRL15, SCRL16, SCRL17, SCRL19, SCRL24, SCRL26,
SCRL27, SCRL3, SCRL4, SCRL6, SCRL8, SD2-5, SDE3, SDE5, SDG21, SDG35, SDG38, SDH2-2, SDH7, SDHAF2, SDP6, SDR1, SDR2, SDS, SE, SEC, SEC10, SEC15A, SEC1B, SECE1, SEN2,
SERAT1;1, SERAT2;1, SERK5, SESA5, SFC, SFGH, SFH3, SGF29a, SGP2, SGR5, SGS3, SHA1, SHB, SHB1, SHH1, SHI, SHM1, SHM4, SHP2, SHV3, SIG4, SIGE, SIGF, SIP1A, SIP2;1,
SIR, SIS3, SK 11, SK1, SK10, SK12, SK14, SK19, SK2, SK21, SKD1, SKdZeta, SKIP2, SKOR, SKP1, sks13, sks16, SKS2, sks5, SKS6, sks7, SKU5, SLAH1, SLAH3, SLD5,
SLP2, SMAP1, SMB, SMG7, SMO1-1, SMT1, SMT3, SNC1, SNC4, SNF7.1, SNL5, SNL6, SnRK1.3, SNRK2.5, SNRK2.7, SNX1, SOB3, SOBIR1, SOL1, SOS4, SOS5, SOT16, SOT7, SP1L5, SPA1,
SPA2, SPH1, SPL, SPL11, SPL14, SPL2, SPL9, SPO11-2, SPP, SPP1, SPP2, SPR1, SPS1, SPS2, SPS2F, SPT16, SPX4, SR1, SRC2, SRF2, SRF3, SRF6, SRF7, SRF8, SRFR1,
SRO1, SRO4, SRO5, SRS5, SRT1, SS1, SS3, SSE1, SSI2, SSL1, SSP4b, SSP5, ST4B, STH, STI, STK, STN7, STOP1, STP11, STP2, STP4, STS, STY1, STY2, STY46,
STY8, SUC2, SUC5, SUC8, SUF4, SULTR3;2, SULTR3;4, SULTR4;1, SULTR4;2, SUN1, SUP, SUR1, SUS4, SUS5, SUS6, SUT2, SUT4, SUVR2, SUVR4, SVL1, SVL2, SWEET11, SWEET12, SWEET13, SWEET16,
SWEET17, SWEET2, SWEET4, SWEET6, SWEET7, SWEET8, SWEETIE, SWI1, SWI2, SWN, SWP, SYCO ARATH, SYP132, SYP23, SYP71, SYP81, SYTD, TAA1, TADA, TAF4B, TAFII21, TAG1, TAR1, TAS1B, TAS3b,
TASIR-ARF, TAT3, TAT7, TBL10, TBL11, TBL12, TBL14, TBL15, TBL18, TBL19, TBL2, TBL23, TBL24, TBL25, TBL27, TBL3, TBL33, TBL35, TBL37, TBL38, TBL39, TBL41, TBL42, TBL43, TBL6,
TBL7, TBL9, TBP1, TBP2, TCH2, TCP10, TCP14, TCP8, TCX2, TDP1, TDR1, TED3, TEJ, TEL2, TES, TET13, TET4, TET5, TET8, TET9, TFIIIA, TGA1, TGA10, TGA4, TGA7,
TH1, THE1, THX, THY-1, THY-2, Tic20-IV, TIFY10B, TIFY8, TIM, TIM23-3, TIM9, TIP1;3, TIP4;1, TIR1, TK1a, TKL, TL29, TLL1, TLP1, TLP10, TLP11, TLP18.3, TLP2, TLP5, TMAC2,
TMK1, TMN7, TMO6, TNO1, tny, TO1, TOC1, TOC75-IV, TOE2, TOM20-2, TOM5, TOM6, TOP1ALPHA, TOPP1, TOPP3, TOPP5, TOPP8, TOPP9, TOR, TOR1, TPK2, TPK4, TPP2, TPPB, TPPD,
TPR1, TPR2, TPR3, TPR7, TPS02, TPS10, TPS13, TPS14, TPS4, TPS5, TPS8, TPS9, TPX2, TRA2, TRFL1, TRFL4, TRFL9, TRH1, TRM10, TRM11, TRM17, TRM18, TRM19, TRM21, TRM23,
TRM28, TRM34, TRM4, TRM8, TRM82, TRN1, TRN2, TRP1, TRX5, TRXF1, TRY, TRZ4, TS1, TSB2, TSC10A, TSC10B, TSD2, TSF, TSL, TT16, TT5, TTA1, TTG1, TTG2, TTL2,
TTL3, TTL4, TTN7, TUA3, TUB4, TUB9, TUBG1, TYRDC, U12, U2AF35B, UBA1, UBA2A, UBC1, UBC13, UBC20, UBC22, UBC25, UBC3, UBC31, UBC34, UBC35, UBC37, UBC4, UBC8, UBC9,
UBP12, UBP19, UBP1A, UBP1B, UBP2, UBP20, UBP23, UBP26, UBP27, UBP3, UBP4, UBP6, UBP9, UBQ14, UBQ3, UBQ8, UCH2, UCH3, UCP3, UCP5, UGD1, UGD3, UGE2, UGE3, UGE5,
UGP1, UGT71C3, UGT71C5, UGT72E2, UGT72E3, UGT73B2, UGT73D1, UGT75B2, UGT76C2, UGT76E12, UGT78D1, UGT84A1, UGT84A4, UGT84B2, UGT85A2, UGT88A1, UK/UPRT1, UKL3, ULI3, UMAMIT11, UMAMIT12, UMAMIT13, UMAMIT14, UMAMIT19, UMAMIT21,
UMAMIT22, UMAMIT24, UMAMIT25, UMAMIT29, UMAMIT30, UMAMIT31, UMAMIT32, UMAMIT33, UMAMIT34, UMAMIT35, UMAMIT36, UMAMIT38, UMAMIT4, UMAMIT43-psi, UMAMIT6, UMAMIT9, UND, UNE1, UNE9, UPB1, UPL2, UPL4, UPL5, UPL7, URH1,
URO, UTR1, UTR6, UVR3, UXS1, UXS5, VAB2, VAB3, VAMP721, VAMP725, VAMP726, VAMP728, VAR1, VAR3, VDAC4, VDAC5, VEL1, VEL3, VGD1, VGDH1, VGDH2, VGT1, VHA-A1, VHA-A2, VHA-A3,
VIIIA, VIM1, VIM2, VIM3, VIM4, VIN3, VIP5, VIT1, VLN4, VPS11, VPS15, VPS2.3, VPS24.1, VPS28-2, VPS35C, VPS45, VPS60.2, VRN1, VSR1, VSR2, VSR6, VTC2, VTC4, WAG2, WAK1,
WAVE5, WAVH2, WCRKC1, WDL1, WEE1, WES1, WIN1, WIN2, WIP3, WIP4, WLIM2a, WNK8, WOX14, WOX7, WPP1, WPP2, WRI1, WRI4, WRKY10, WRKY12, WRKY15, WRKY18, WRKY21, WRKY24, WRKY3,
WRKY33, WRKY38, WRKY39, WRKY40, WRKY41, WRKY46, WRKY47, WRKY49, WRKY53, WRKY54, WRKY58, WRKY59, WRKY61, WRKY62, WRKY65, WRKY69, WRKY70, WRKY71, WRKY9, WSD1, WSIP2, XBAT33, XCP2, XCT, XERICO,
XERO1, XGD1, XI-I, XID, XIF, XIG, XK-1, XK-2, XPO1A, XRCC4, XRI1, XRN2, XRN3, XT1, XT2, XTH1, XTH11, XTH14, XTH16, XTH18, XTH2, XTH20, XTH21, XTH24, XTH25,
XTH28, XTH29, XTH32, XTH33, XTH6, XTH8, XW6, YAB2, YAK1, YLS7, YSL3, YSL4, YSL5, YSL6, YSL7, YUC1, YUC11, YUC2, YUC4, YUC5, YUC6, YUC7, YUC8, YUC9, YY1,
ZAT, ZAT6, ZCF37, ZCF61, ZDS, ZF1, ZF14, ZF2, ZF3, ZFHD1, ZFN2, ZFP5, ZFP6, ZIF1, ZIFL1, ZIP11, ZIP3, ZIP6, ZIP7, ZIP8, ZW18, ZW2, ZYP1b
